# positive regulation of cardiac muscle cell contraction

Organism: Gallus gallus
Source: Gene Ontology annotations
Aspect: biological process
Evidence codes: IEA electronic annotation

Any process that activates or increases the frequency, rate or extent of cardiac muscle cell contraction.

Genes annotated directly (1):
- A0A8V0YDX3: involved in, IEA

Identifier: GO:0106134
Parent terms: is a regulation of cardiac muscle cell contraction; is a positive regulation of actin filament-based movement
Regulates: positively regulates cardiac muscle cell contraction
